SLC4A1AP (Homo sapiens): relations recorded in curated interaction databases

SLC4A1AP interacts with ACACA (BioGRID) [PMID 35831314]; ACBD3 (BioGRID) [PMID 35831314]; ACTC1 (BioGRID) [PMID 30890647]; ADORA2A (IntAct/BioGRID) [PMID 28298427]; APP (BioGRID) [PMID 21832049]; ASB3 (BioGRID) [PMID 24337577]; ATXN7L3 (IntAct/BioGRID) [PMID 24981860]; BRD4 (BioGRID) [PMID 35987950]; CBX3 (BioGRID) [PMID 34079125]; CCNF (BioGRID) [PMID 36114006]; CDK8 (IntAct/BioGRID) [PMID 29568061]; CSNK2A1 (IntAct/BioGRID) [PMID 22113938]; CYLD (BioGRID) [PMID 27591049]; DCLK1 (BioGRID) [PMID 26344197]; DCTN5 (BioGRID) [PMID 35831314]; DNAJC8 (BioGRID) [PMID 33957083, 33961781, 35271311]; EIF4B (BioGRID) [PMID 22939629]; EIF4G1 (BioGRID) [PMID 35831314]; ESR1 (IntAct/BioGRID) [PMID 31527615]; ESR2 (BioGRID) [PMID 29509190]; EWSR1 (BioGRID) [PMID 24999758]; FAM177A1 (BioGRID) [PMID 26186194]; FYN (IntAct/BioGRID) [PMID 31980649]; H1-2 (IntAct/BioGRID) [PMID 30021884]; H2BC10 (BioGRID) [PMID 34079125].
SLC4A1AP interacts with H2BC4 (BioGRID) [PMID 34079125]; H2BC6 (BioGRID) [PMID 34079125]; H2BC7 (BioGRID) [PMID 34079125]; H2BC8 (BioGRID) [PMID 34079125]; H3-3A (BioGRID) [PMID 36089195]; H3-3B (BioGRID) [PMID 36089195]; HAPSTR1 (BioGRID) [PMID 35776542]; HSPA5 (BioGRID) [PMID 35831314]; HSPA8 (BioGRID) [PMID 35831314]; HSPH1 (BioGRID) [PMID 35831314]; IFI16 (BioGRID) [PMID 31665637]; ILK (IntAct) [PMID 17553790]; INSYN1 (BioGRID) [PMID 33961781]; JUN (IntAct) [PMID 25609649]; KDM1A (BioGRID) [PMID 22939629]; KPNA2 (BioGRID) [PMID 35831314]; KRR1 (BioGRID) [PMID 33961781]; LRPPRC (BioGRID) [PMID 35831314]; MAP4 (BioGRID) [PMID 35831314]; MARCKS (BioGRID) [PMID 30942445]; MCM4 (BioGRID) [PMID 26344197]; MDC1 (IntAct/BioGRID) [PMID 29656893]; MFHAS1 (IntAct/BioGRID) [PMID 29513927]; MINDY3 (BioGRID) [PMID 35831314]; MTMR1 (IntAct/BioGRID) [PMID 25659891, 27880917].
SLC4A1AP interacts with MYC (BioGRID) [PMID 36424410]; NCAPD2 (BioGRID) [PMID 35831314]; NTRK1 (BioGRID) [PMID 25921289]; NUP50 (BioGRID) [PMID 34079125]; PAK4 (IntAct) [PMID 29100370]; PARN (BioGRID) [PMID 29395067]; PHF5A (IntAct/BioGRID) [PMID 24981860, 33961781]; PML (BioGRID) [PMID 34795231]; POLR1G (BioGRID) [PMID 34079125]; PPP2CA (BioGRID) [PMID 35831314]; PPP2CB (BioGRID) [PMID 35831314]; PPP2R1A (BioGRID) [PMID 35831314]; PPP2R2A (BioGRID) [PMID 35831314]; PPP4R2 (IntAct/BioGRID) [PMID 26496610, 28330616]; PPP4R3A (IntAct/BioGRID) [PMID 26496610]; PRKAR2A (BioGRID) [PMID 35831314]; PRKCI (BioGRID) [PMID 35831314]; PRKN (BioGRID) [PMID 35987950]; PRMT1 (BioGRID) [PMID 34728620]; PRMT5 (BioGRID) [PMID 35831314]; PRNP (BioGRID) [PMID 36543142]; PRPF8 (BioGRID) [PMID 28515276]; PSMC1 (BioGRID) [PMID 35831314]; PSMC2 (BioGRID) [PMID 35831314]; PSMC3 (BioGRID) [PMID 35831314].
SLC4A1AP interacts with PSMC5 (BioGRID) [PMID 35831314]; PSMC6 (BioGRID) [PMID 35831314]; PSMD1 (BioGRID) [PMID 35831314]; PSMD11 (BioGRID) [PMID 35831314]; PSMD2 (BioGRID) [PMID 35831314]; QSOX1 (IntAct/BioGRID) [PMID 30021884]; RAD18 (BioGRID) [PMID 31076518]; RBM11 (IntAct/BioGRID) [PMID 26186194, 28514442, 33961781]; RBM39 (BioGRID) [PMID 35271311]; RBM7 (IntAct/BioGRID) [PMID 26186194, 28514442, 33961781]; RIPK1 (IntAct/BioGRID) [PMID 31980649]; SF3B1 (BioGRID) [PMID 35271311]; SF3B2 (BioGRID) [PMID 35271311]; SF3B3 (BioGRID) [PMID 35271311]; SF3B4 (BioGRID) [PMID 35271311]; SF3B5 (BioGRID) [PMID 35271311]; SF3B6 (BioGRID) [PMID 35271311]; SLC4A1 (BioGRID/HPRD) [PMID 9422766]; SMC2 (BioGRID) [PMID 35831314]; SMC4 (BioGRID) [PMID 35831314]; SNRNP40 (BioGRID) [PMID 37689310]; SNRPA1 (IntAct/BioGRID) [PMID 26186194, 28514442, 33961781]; SNRPB (BioGRID) [PMID 33961781, 35271311]; SNRPB2 (BioGRID) [PMID 33961781, 35271311]; SNRPD2 (BioGRID) [PMID 35271311].
SLC4A1AP interacts with SNRPE (IntAct/BioGRID) [PMID 28514442, 33961781]; SNRPF (IntAct/BioGRID) [PMID 28514442, 33961781, 35271311]; SNRPG (BioGRID) [PMID 28514442, 33961781]; SNRPGP15 (IntAct) [PMID 28514442]; SNRPN (IntAct/BioGRID) [PMID 28514442, 33961781]; SOCS2 (BioGRID) [PMID 28883622]; SRP9 (BioGRID) [PMID 35271311]; SRPK1 (IntAct/BioGRID) [PMID 23602568]; SSH3 (IntAct/BioGRID) [PMID 27880917]; STK26 (BioGRID) [PMID 35831314]; TCEANC2 (IntAct/BioGRID) [PMID 28514442, 33961781]; TCF4 (IntAct/BioGRID) [PMID 25416956]; TERF2IP (BioGRID) [PMID 34079125]; TGFBR1 (BIND) [PMID 15761153]; THOC1 (BioGRID) [PMID 29395067]; TIPARP (BioGRID) [PMID 35439318]; TNP2 (BioGRID) [PMID 33961781]; TPM2 (BioGRID) [PMID 26344197]; TRIM67 (BioGRID) [PMID 36215168]; TTC33 (BioGRID) [PMID 24981860]; VTA1 (BioGRID) [PMID 35831314]; WDHD1 (BioGRID) [PMID 35831314]; WIPF2 (BioGRID) [PMID 22939629]; WWOX (BioGRID) [PMID 24550385]; ZCCHC8 (BioGRID) [PMID 35831314].
SLC4A1AP interacts with ZNF24 (IntAct/BioGRID) [PMID 20195357, 35831314]; ZNF330 (BioGRID) [PMID 34079125]; ZNF786 (IntAct/BioGRID) [PMID 30021884]; ZRANB1 (BioGRID) [PMID 35944360]; ZRSR2 (IntAct/BioGRID) [PMID 26186194, 28514442, 33961781].